NGF
Homo sapiens, Harmonizome dataset Guide to Pharmacology Protein Ligands of Receptors

nerve growth factor (beta polypeptide). This gene is a member of the NGF-beta family and encodes a secreted protein which homodimerizes and is incorporated into a larger complex. This protein has nerve growth stimulating activity and the complex is involved in the regulation of growth and the differentiation of sympathetic and certain sensory neurons. Mutations in this gene have been associated with hereditary sensory and autonomic neuropathy, type 5 (HSAN5), and dysregulation of this gene's expression is associated with allergic rhinitis. [provided by RefSeq, Jul 2008] (NCBI Entrez Gene Database, 4803)

Link: http://www.guidetopharmacology.org/GRAC/LigandDisplayForward?ligandId=4803
Set type: ligand (protein)
Association: receptor-ligand (protein) associations by expert curation
Measurement: association by literature curation

Genes (1):
NGFR
